L-amino-acid oxidase activity
Xenopus tropicalis, Gene Ontology annotations

Catalysis of the reaction: an L-alpha-amino acid + H2O + O2 = a 2-oxocarboxylate + H2O2 + NH4+.

Identifier: GO:0001716
Parent terms: is a primary methylamine oxidase activity
Aspect: molecular function
Evidence codes: IBA biological aspect of ancestor; IEA electronic annotation

Genes annotated directly (2):
- LOC100496394 (L-amino-acid oxidase): enables, IEA; IBA
- il4i1 (interleukin 4 induced 1): enables, IEA; IBA
